Gene list: MCL1
Organism: Homo sapiens
Source: Harmonizome dataset MSigDB Cancer Gene Co-expression Modules
Set type: co-expressed gene
Association: gene-gene associations by co-expression of genes across collections of microarray samples
Measurement: gene expression by microarray or RNA-seq
myeloid cell leukemia 1. This gene encodes an anti-apoptotic protein, which is a member of the Bcl-2 family. Alternative splicing results in multiple transcript variants. The longest gene product (isoform 1) enhances cell survival by inhibiting apoptosis while the alternatively spliced shorter gene products (isoform 2 and isoform 3) promote apoptosis and are death-inducing. [provided by RefSeq, Oct 2010] (NCBI Entrez Gene Database, 4170)
Link: http://www.broadinstitute.org/gsea/msigdb/cards/GNF2_MCL1

Genes (57):
USP3, TLR2, PRKCD, OTULINL, NOD2, NAIP, PYCARD, EVI2B, FMNL1, PLCB2, CHST15, NCF2, PTPRE, CYBB, IER2, S100A4, CFP, ACAP2, CMTM6, LILRA6, DAZAP2, LILRA1, CNPY3, MNDA, CTSS,
CSGALNACT2, CD302, JUNB, TCIRG1, AP1S2, HSD17B11, MYD88, RAB11FIP1, PPT1, ITGB2, SELL, THEMIS2, ARRB2, FBXL5, TLR8, DPEP2, IFNGR1, SKAP2, IGSF6, GMIP, CASP1, MCL1, SAMHD1, MFSD1, RGS2,
STX11, PECAM1, HCK, ADA2, CCR1, CLEC4A, AIF1
